# Lymphoma, T-Cell

Organism: Homo sapiens
Source: Comparative Toxicogenomics Database

Marker or mechanism genes (16):
- STAT5B (signal transducer and activator of transcription 5B): PMID 26192917
- ARID1A (AT-rich interaction domain 1A): PMID 26192917
- BCL6 (BCL6 transcription repressor): PMID 15375218
- AKT1 (AKT serine/threonine kinase 1): PMID 25658812
- ASXL3 (ASXL transcriptional regulator 3): PMID 26192917
- PPARG (peroxisome proliferator activated receptor gamma): PMID 17255338
- MGA (MAX dimerization protein MGA): PMID 26192917
- RHOA (ras homolog family member A): PMID 24584070
- EP300 (EP300 lysine acetyltransferase): PMID 26192917
- KDM4C (lysine demethylase 4C): PMID 29438700
- KDM1A (lysine demethylase 1A): PMID 29438700
- TP53 (tumor protein p53): PMID 29438700
- STAT3 (signal transducer and activator of transcription 3): PMID 26192917
- DDX3X (DEAD-box helicase 3 X-linked): PMID 26192917
- KMT2D (lysine methyltransferase 2D): PMID 26192917
- HRAS (HRas proto-oncogene, GTPase): PMID 29438700

Identifier: MESH:D016399
